microRNA set: modulation by virus of host process
Species: Homo sapiens
Database: miEAA, miRPathDB GO Biological process mature

microRNAs (12):
hsa-miR-144-3p, hsa-miR-181a-5p, hsa-miR-181b-5p, hsa-miR-296-5p, hsa-miR-34a-5p, hsa-miR-3617-5p, hsa-miR-4505, hsa-miR-499a-5p, hsa-miR-5787, hsa-miR-641, hsa-miR-6826-5p, hsa-miR-9-5p
